Nodamura virus Mag115: curated Gene Ontology annotations
Source: UniProt-GOA
Evidence codes: ISS sequence or structural similarity

host cell mitochondrial outer membrane (cellular component, GO:0044193)
- Q9IMM4 (RNA-directed RNA polymerase): located in, ISS

host cell mitochondrion (cellular component, GO:0033650)
- B2 (Protein B2): located in, ISS
